nucleobase-containing compound kinase activity
Candida albicans SC5314, Gene Ontology annotations

Catalysis of the transfer of a phosphate group, usually from ATP or GTP, to a nucleobase, nucleoside, nucleotide or polynucleotide substrate.

Identifier: GO:0019205
Parent terms: is a kinase activity
Child terms with annotated genes: nucleoside diphosphate kinase activity (1); nucleoside kinase activity (2); nucleoside triphosphate adenylate kinase activity (1); deoxynucleoside phosphate kinase activity, ATP as phosphate donor (1); nucleoside monophosphate kinase activity (5); polynucleotide 5'-hydroxyl-kinase activity (4)
Aspect: molecular function
Evidence codes: IDA direct assay; IEA electronic annotation

Genes annotated directly (4):
- YNK1 (nucleoside diphosphate kinase): enables, IDA PMID:7487065
- ADK1 (adenylate kinase): enables, IEA
- CAALFM_C700060CA (adenylate kinase): enables, IEA
- URA6 (bifunctional uridylate/adenylate kinase): enables, IEA

Further genes annotated to more specific terms (9):
URK1 GUK1 ADO1 CAALFM_CR06450WA LIG1 HBR1 CAALFM_C111790WA CAALFM_C303840CA CAALFM_C202290CA
